# myositis ossificans

Organism: Rattus norvegicus
Source: Rat Genome Database disease ontology annotations
Evidence codes: ISO sequence orthology

A myositis that is accompanied by ossification of muscle tissue or bony deposits in the muscles.

Genes annotated directly (2):
- Acvr1 (activin A receptor type 1): ISO from CTD
- Bmp4 (bone morphogenetic protein 4): ISO PMID:8678932

Identifier: DOID:668
Synonyms: myisitis ossificans; ossification - muscle
Parent terms: is a myositis
